microRNA set: negative regulation of electron transfer activity (GO:1904733)
Species: Homo sapiens
Database: miEAA, GO Annotations indirect mature

microRNAs (1):
hsa-miR-532-5p
